Organism: Rattus norvegicus
Source: Gene Ontology annotations
Aspect: biological process
Evidence codes: IEA electronic annotation; ISO sequence orthology; ISS sequence or structural similarity

Genes annotated directly (3):
- Lrp2 (LDL receptor related protein 2): involved in, ISS; ISO
- Slc19a1 (solute carrier family 19 member 1): involved in, IEA; ISO
- Slc46a1 (solute carrier family 46 member 1): involved in, IEA; ISO

GO term: folate import across plasma membrane
The directed movement of folic acid from outside of a cell, across the plasma membrane and into the cytosol.
Identifier: GO:1904447
Synonyms: folate import into cell
Parent terms: is a import across plasma membrane; is a folate transmembrane transport
